Organism: Mus musculus
Source: miEAA, MNDR mature

microRNAs (1):
- mmu-miR-21a-5p

microRNA set: Polycystic Kidney Diseases
